Organism: Homo sapiens
Source: Harmonizome dataset DisGeNET Gene-Disease Associations
Set type: disease
Association: gene-disease associations curated from genetic association studies
Measurement: genetic association by data aggregation from genome-wide association and other genetic association studies

Genes (14):
- IFNA13 (interferon alpha 13)
- IFNG (interferon gamma)
- IL12RB2 (interleukin 12 receptor subunit beta 2)
- CXCL8 (C-X-C motif chemokine ligand 8)
- HSPA4 (heat shock protein family A (Hsp70) member 4)
- IL10 (interleukin 10)
- HLA-B (major histocompatibility complex, class I, B)
- IFNA2 (interferon alpha 2)
- CRP (C-reactive protein)
- IL23R (interleukin 23 receptor)
- IFNA1 (interferon alpha 1)
- VEGFA (vascular endothelial growth factor A)
- IL18 (interleukin 18)
- TNF (tumor necrosis factor)

Set: Behcet'S Uveitis
Link: https://www.disgenet.org/browser/0/1/0/C3160901
